GO term: L-selenocysteine biosynthetic process
Species: Sus scrofa
Database: Gene Ontology annotations
Description: The chemical reactions and pathways resulting in the formation of L-selenocysteine, an essential component of glutathione peroxidase and some other proteins.
Identifier: GO:0016260
Synonyms: selenocysteine anabolism; selenocysteine biosynthesis; selenocysteine formation; selenocysteine synthesis
Parent terms: is a amino acid biosynthetic process; is a modified amino acid biosynthetic process; is a proteinogenic amino acid biosynthetic process
Aspect: biological process
Evidence codes: IBA biological aspect of ancestor; IEA electronic annotation

Genes annotated directly (2):
- SEPHS1 (selenophosphate synthetase 1): involved in, IBA; IEA
- SEPHS2 (selenophosphate synthetase 2): involved in, IBA; IEA
